dendrite length reduced
Caenorhabditis elegans, WormBase phenotype annotations

One or more neurons of the animal exhibit one or more dendrites with reduced length compared to the corresponding dendrites in control animals.

Identifier: WBPhenotype:0002591
Parent terms: is a dendrite development variant; is a dendrite morphology variant

Genes whose perturbation gives this phenotype (3):
- dex-1 (Dendrite extension defective protein 1): (allele) WBPaper00033050
- dig-1 (Mesocentin): (allele) WBPaper00062064
- dyf-7 (Protein dyf-7): (allele) WBPaper00033050
